# ionotropic glutamate receptor complex

Organism: Sus scrofa
Source: Gene Ontology annotations
Aspect: cellular component
Evidence codes: IEA electronic annotation

A multimeric assembly of four or five subunits which form a structure with an extracellular N-terminus and a large loop that together form the ligand binding domain. The C-terminus is intracellular. The ionotropic glutamate receptor complex itself acts as a ligand-gated ion channel; on binding glutamate, charged ions pass through a channel in the center of the receptor complex.

Genes annotated directly (2):
- GRID2 (glutamate ionotropic receptor delta type subunit 2): part of, IEA
- SHISA9 (shisa family member 9): part of, IEA

Further genes annotated to more specific terms (28):
- CACNG8 (calcium voltage-gated channel auxiliary subunit gamma 8)
- CACNG4 (calcium voltage-gated channel auxiliary subunit gamma 4)
- CACNG5 (calcium voltage-gated channel auxiliary subunit gamma 5)
- GRIN3A (glutamate ionotropic receptor NMDA type subunit 3A)
- GRIN2A (glutamate ionotropic receptor NMDA type subunit 2A)
- CACNG3 (calcium voltage-gated channel auxiliary subunit gamma 3)
- CPT1C (carnitine palmitoyltransferase 1C)
- EPS8 (EGFR pathway substrate 8, signaling adaptor)
- GRIN2B (glutamate ionotropic receptor NMDA type subunit 2B)
- GRIK2 (glutamate ionotropic receptor kainate type subunit 2)
- ABHD12 (abhydrolase domain containing 12, lysophospholipase)
- GRIN2D (glutamate ionotropic receptor NMDA type subunit 2D)
- GRIA3 (glutamate ionotropic receptor AMPA type subunit 3)
- SHISA8 (shisa family member 8)
- VWC2 (von Willebrand factor C domain containing 2)
- CACNG2 (calcium voltage-gated channel auxiliary subunit gamma 2)
- GRIA1 (glutamate ionotropic receptor AMPA type subunit 1)
- GRIK5 (glutamate ionotropic receptor kainate type subunit 5)
- OLFM3 (olfactomedin 3)
- GRIN2C (glutamate ionotropic receptor NMDA type subunit 2C)
- GRIN3B (glutamate ionotropic receptor NMDA type subunit 3B)
- CACNG7 (calcium voltage-gated channel auxiliary subunit gamma 7)
- GRID1 (glutamate ionotropic receptor delta type subunit 1)
- VWC2L (von Willebrand factor C domain containing 2 like)
- GRIK3 (glutamate ionotropic receptor kainate type subunit 3)
- ABHD6 (abhydrolase domain containing 6, acylglycerol lipase)
- GRIA4 (glutamate ionotropic receptor AMPA type subunit 4)
- GRIN1 (glutamate ionotropic receptor NMDA type subunit 1)

Identifier: GO:0008328
Parent terms: is a monoatomic ion channel complex; is a neurotransmitter receptor complex
Child terms with annotated genes: NMDA selective glutamate receptor complex (8); AMPA glutamate receptor complex (19); kainate selective glutamate receptor complex (3)
